GO0032237 activation of store operated calcium channel activity
Homo sapiens, miEAA, miRWalk GO mature

microRNAs (9):
hsa-let-7b-5p, hsa-miR-155-5p, hsa-miR-16-5p, hsa-miR-17-3p, hsa-miR-192-5p, hsa-miR-215-5p, hsa-miR-335-5p, hsa-miR-769-3p, hsa-miR-877-3p
